# increased isochromosome formation

Organism: Schizosaccharomyces pombe
Source: PomBase single-locus phenotype annotations

A cell phenotype in which isochromosome formation occurs more frequently than in wild type cells. In isochromosome formation, one chromosome arm is lost and the other arm is duplicated in its place.

Genes whose perturbation gives this phenotype (13):
- rik1 (CLRC ubiquitin ligase complex WD repeat protein Rik1): rik1delta (deletion, gel electrophoresis) PMID:30652128
- rad3 (ATR checkpoint kinase Rad3): rad3delta (deletion, gel electrophoresis) PMID:18923422
- cdc6 (DNA-directed DNA polymerase delta Cdc6): cdc6-ts2 (amino_acid_mutation, Not assayed or wild type, reporter gene assay) PMID:41525994
- mus81 (Holliday junction resolvase subunit Mus81): mus81delta (deletion, reporter gene assay) PMID:41525994; mus81delta (deletion, gel electrophoresis) PMID:27697832
- rad55 (DNA recombination mediator, RecA family ATPase Rad55/Rhp55): rad55delta (deletion, reporter gene assay) PMID:41525994
- swi1 (replication fork protection complex subunit Swi1): swi1delta (deletion, gel electrophoresis) PMID:32355220
- clr4 (histone lysine H3-K9 methyltransferase (Suv39) Clr4): clr4delta (deletion, reporter gene assay) PMID:41525994; clr4delta (deletion, gel electrophoresis) PMID:30652128
- cdc27 (DNA polymerase delta subunit Cdc27): cdc27-D3 (partial_amino_acid_deletion, Not assayed or wild type, reporter gene assay) PMID:41525994; cdc27-D1 (partial_amino_acid_deletion, Not assayed or wild type, reporter gene assay) PMID:41525994; cdc27-D1 (partial_amino_acid_deletion, Not assayed or wild type, gel electrophoresis) PMID:27697832; 1 more
- ago1 (argonaute): ago1delta (deletion, gel electrophoresis) PMID:30652128
- pol1 (DNA-directed DNA polymerase alpha catalytic subunit POL1): pol1-R961K (amino_acid_mutation, Not assayed or wild type, gel electrophoresis) PMID:32355220
- rad51 (RecA family recombinase RAD51): rad51delta (deletion, Other) PMID:34292936; rad51delta (deletion, reporter gene assay) PMID:41525994; rad51delta (deletion, reporter gene assay) PMID:37237082; 1 more
- rad52 (DNA recombination mediator Rad52 (previously Rad22)): rad52delta (deletion, reporter gene assay) PMID:32355220
- rad54 (DNA repair protein): rad54-KR (amino_acid_mutation, Not assayed or wild type, gel electrophoresis) PMID:27697832; rad54delta (deletion, gel electrophoresis) PMID:27697832; rad54-KA (amino_acid_mutation, Not assayed or wild type, gel electrophoresis) PMID:27697832

Identifier: FYPO:0001742
Synonyms: increased occurrence of isochromosome formation
Parent terms: is a increased gross chromosomal rearrangement
Child terms with annotated genes: increased isochromosome formation with preferential breakage in the imr region (1)
